CTD Gene-Disease Associations
Organism: Homo sapiens
Source: Harmonizome
Disease-gene interactions from manually curated literature

BZX (Bazex-Dupre-Christol syndrome)
HCN2 (Febrile Convulsions, Familial, 2)
CMD1B, TTN (Familial dilated cardiomyopathy)
TBX20 (Atrial Septal Defect 4)
ABCD4, CCL2 (Vitamin B 12 Deficiency; A vitamin metabolic disorder that results from low blood levels of vitamin B12. (Human Disease Ontology, DOID_0050731))
PDE8B (Striatal Degeneration, Autosomal Dominant)
CHRNB1, RAPSN, MUSK, CHRNE (MYASTHENIC SYNDROME, CONGENITAL, ASSOCIATED WITH ACETYLCHOLINE RECEPTOR DEFICIENCY)
SLC25A3 (Mitochondrial Phosphate Carrier Deficiency)
DHH (46,XY Gonadal Dysgenesis, Complete or Partial, DHH-Related)
SMARCAL1 (Schimke immunoosseous dysplasia; Schimke immuno-osseous dysplasia (SIOD) is a multisystem disorder characterized by spondyloepiphyseal dysplasia and disproportionate short stature, facial dysmorphism, T-cell immunodeficiency, and glomerulonephritis with nephrotic syndrome. (Orphanet Rare Disease Ontology, Orphanet_1830))
HSD17B10 (Mental Retardation, X-Linked 17)
GLC1D (Glaucoma 1, Open Angle, D)
PCK1 (Phosphoenolpyruvate carboxykinase deficiency; Phosphoenolpyruvate carboxykinase (PEPCK) deficiency is a gluconeogenesis disorder that manifests by hypoglycaemia, progressive neurological deterioration, severe liver failure, Fanconi syndrome and developmental delay. (Orphanet Rare Disease Ontology, Orphanet_2880))
SLC4A4 (Renal Tubular Acidosis, Proximal, With Ocular Abnormalities And Mental Retardation)
NHS, FLVCR2 (Cataract, congenital, with microcornea or slight microphthalmia)
TBX5 (Holt-Oram syndrome; Holt-Oram syndrome (HOS) is the most common form of heart-hand syndrome (see this term) and is characterized by skeletal abnormalities of the upper limbs and mild-to-severe congenital cardiac defects. (Orphanet Rare Disease Ontology, Orphanet_392))
IKBKG (Immunodeficiency without anhidrotic ectodermal dysplasia)
RBM20 (Cardiomyopathy, Dilated, 1DD)
OFC9 (Orofacial Cleft 9)
AD12 (Alzheimer Disease 12)
RAG2, RAG1 (Severe Combined Immunodeficiency, Autosomal Recessive, T Cell-Negative, B Cell-Negative, NK Cell-Positive)
KRAS, TP53, CTNNB1, KRT20, CCND1 (Cecal Neoplasms)
CASQ2, RYR2 (Polymorphic catecholergic ventricular tachycardia)
KLK3 (Phyllodes Tumor of the Prostate)
FANCD2 (FANCONI ANEMIA, COMPLEMENTATION GROUP D2)
BFSP2 (Cataract, Autosomal Dominant, Multiple Types 1)
BRAF (Mandibular Neoplasms)
VKORC1 (VITAMIN K-DEPENDENT CLOTTING FACTORS, COMBINED DEFICIENCY OF, 2)
KRT5 (Epidermolysis Bullosa Simplex with Migratory Circinate Erythema)
GIGYF2 (PARKINSON DISEASE 11, AUTOSOMAL DOMINANT)
